Phenotype: Reduced erythrocyte uroporphyrinogen III cosynthase activity
Species: Homo sapiens
Database: Human Phenotype Ontology gene annotations
Description: Activity or concentration of in the level of uroporphyrinogen III (EC 4.2.1.75) in erythrocytes below the lower limit of normal.
Identifier: HP:6000514
Parent terms: is a Abnormal erythrocyte enzyme concentration or activity

Genes with this phenotype in their diseases (1):
- UROS (uroporphyrinogen III synthase): congenital erythropoietic porphyria (OMIM:263700)
